# complex cortical dysplasia with other brain malformations 15

Organism: Mus musculus
Source: Alliance of Genome Resources disease annotations
Evidence codes: IEA electronic annotation

A cortical dysplasia with other brain malformation that is characterized by progressive microcephaly associated with abnormal facial features, hypotonia, and variable global developmental delay with impaired intellectual development and that has material basis in homozygous or compound heterozygous mutation in the TUBGCP2 gene on chromosome 10q26.

Associated genes (1):
- Tubgcp2 (tubulin, gamma complex component 2): implicated via orthology, IEA based on Grip84 (Dme), TUBGCP2 (Hsa), t-Grip84 (Dme)

Identifier: DOID:0081266
Synonyms: CDCBM15; pachygyria, microcephaly, developmental delay, and dysmorphic facies, with or without seizures; PAMDDFS; TUBGCP2-related condition
Parent terms: is a lissencephaly; is a autosomal recessive disease; is a complex cortical dysplasia with other brain malformations; is a microcephaly; is a epilepsy; is a Facies; is a Developmental Disabilities
